TG(20:1(11Z)/18:2(9Z,12Z)/20:1(11Z))
Homo sapiens, Harmonizome dataset HMDB Metabolites of Enzymes

Link: http://www.hmdb.ca/metabolites/HMDB50585
Set type: metabolite
Association: protein-metabolite associations by manual literature curation
Measurement: association by literature curation

Genes (34):
- CPT2 (carnitine palmitoyltransferase 2)
- APOE (apolipoprotein E)
- DGAT1 (diacylglycerol O-acyltransferase 1)
- DGAT2 (diacylglycerol O-acyltransferase 2)
- LPL (lipoprotein lipase)
- LIPA (lipase A, lysosomal acid type)
- LIPG (lipase G, endothelial type)
- PNLIPRP1 (pancreatic lipase related protein 1)
- CPT1B (carnitine palmitoyltransferase 1B)
- APOB (apolipoprotein B)
- APOA5 (apolipoprotein A5)
- LIPE (lipase E, hormone sensitive type)
- CD36 (CD36 molecule (CD36 blood group))
- APOC3 (apolipoprotein C3)
- APOA1 (apolipoprotein A1)
- LIPF (lipase F, gastric type)
- P4HB (prolyl 4-hydroxylase subunit beta)
- MOGAT1 (monoacylglycerol O-acyltransferase 1)
- PLB1 (phospholipase B1)
- PNLIPRP2 (pancreatic lipase related protein 2 (gene/pseudogene))
- PNPLA3 (patatin like domain 3, 1-acylglycerol-3-phosphate O-acyltransferase)
- CPT1A (carnitine palmitoyltransferase 1A)
- APOA4 (apolipoprotein A4)
- CETP (cholesteryl ester transfer protein)
- LIPC (lipase C, hepatic type)
- MOGAT2 (monoacylglycerol O-acyltransferase 2)
- CEL (carboxyl ester lipase)
- MOGAT3 (monoacylglycerol O-acyltransferase 3)
- MTTP (microsomal triglyceride transfer protein)
- SLC27A1 (solute carrier family 27 member 1)
- PNPLA4 (patatin like domain 4, phospholipase and triacylglycerol lipase)
- CES1 (carboxylesterase 1)
- MGLL (monoglyceride lipase)
- PNLIP (pancreatic lipase)
